# Menstrual cycle-dependent periodic fever

Organism: Homo sapiens
Source: Orphanet rare diseases and associated genes

A rare anomaly of puberty or/and menstrual cycle characterized by recurrent fevers (higher than 38 degrees Celsius) associated with the luteal phase of the menstrual cycle in women.

Associated genes (1):
- HTR1A (5-hydroxytryptamine receptor 1A): candidate gene tested, (not yet assessed) PMID:21990073

Identifier: ORPHA:498251
Parent terms: is a Anomaly of puberty or/and menstrual cycle
